# Phospholipase A2, active site

Organism: Homo sapiens
Source: Harmonizome dataset InterPro Predicted Protein Domain Annotations
Set type: protein domain
Association: protein-protein domain associations by sequence similarity to domain signatures
Measurement: association by computational motif search

Genes (10):
- OC90 (otoconin 90)
- PLA2G10 (phospholipase A2 group X)
- PLA2G12A (phospholipase A2 group XIIA)
- PLA2G1B (phospholipase A2 group IB)
- PLA2G2A (phospholipase A2 group IIA)
- PLA2G2D (phospholipase A2 group IID)
- PLA2G2E (phospholipase A2 group IIE)
- PLA2G2F (phospholipase A2 group IIF)
- PLA2G3 (phospholipase A2 group III)
- PLA2G5 (phospholipase A2 group V)

Link: https://www.ebi.ac.uk/interpro/entry/IPR013090
